# glycosylceramide metabolic process (GO:0006677)

Organism: Mus musculus
Source: miEAA, GO Annotations indirect mature

microRNAs (11):
mmu-miR-1894-5p, mmu-miR-449c-5p, mmu-miR-671-5p, mmu-miR-455-3p, mmu-miR-34b-5p, mmu-miR-34c-5p, mmu-miR-449b, mmu-miR-5107-5p, mmu-miR-872-5p, mmu-miR-449a-5p, mmu-miR-34a-5p
